prostaglandin-endoperoxide synthase activity
Homo sapiens, miEAA, miRPathDB GO Molecular function mature

microRNAs (2):
- hsa-miR-125a-5p
- hsa-miR-199a-5p
